Organism: Homo sapiens
Source: Harmonizome dataset CTD Gene-Chemical Interactions
Set type: chemical
Association: gene-chemical associations by manual literature curation
Measurement: association by literature curation

Genes (7):
REN SLC12A3 SLC22A6 SLC22A8 TPMT VEGFC APOB

Gene list: Bendroflumethiazide
A sulfonamide consisting of 7-sulfamoyl-3,4-dihydro-2H-1,2,4-benzothiadiazine 1,1-dioxide in which the hydrogen at position 6 is substituted by a trifluoromethyl group and that at position 3 is substituted by a benzyl group. (Chemical Entities of Biological Interest Ontology, CHEBI_3013)
Link: http://ctdbase.org/detail.go?type=chem&acc=D001539
